Gene set: SMMC-7721_cell
Species: Homo sapiens
Database: Enrichr library Jensen TISSUES
Set type: genes or proteins expressed in a tissue or cell type
Resource: http://tissues.jensenlab.org/

Genes (12):
- ST6GALNAC6 (ST6 N-acetylgalactosaminide alpha-2,6-sialyltransferase 6)
- SIN3B (SIN3 transcription regulator family member B)
- HSA-MIR-431-5P
- HSA-MIR-519A-3P
- MAP2K2 (mitogen-activated protein kinase kinase 2)
- LINC00052 (long independently transcribed non-coding RNA 52)
- SLC35B3 (solute carrier family 35 member B3)
- EXD2 (exonuclease 3'-5' domain containing 2)
- ST6GALNAC4 (ST6 N-acetylgalactosaminide alpha-2,6-sialyltransferase 4)
- CDK5RAP3 (CDK5 regulatory subunit associated protein 3)
- PTPRK (protein tyrosine phosphatase receptor type K)
- MGAT5 (alpha-1,6-mannosylglycoprotein 6-beta-N-acetylglucosaminyltransferase)
